Organism: Homo sapiens
Source: ChEA3, GTEx co-expression library
Content: the 300 genes whose expression follows the factor's most closely across GTEx samples

Co-expressed genes (300):
ETV3 POU2F3 DEGS1 TUFT1 PLA2G4F POF1B LGALSL NIPAL4 KRT80 ADGRF4 KRT10 PERP AADACL2 COL17A1 DMKN ABCA12 KLC3 ADGRF2P GJB3 TMEM45A WFDC5 PKP1 TFAP2A DSC1 KRT1
DSC3 LIPM CTNNBIP1 TINCR DSG1 GATA3 BPIFC ZNF750 HS3ST6 GJB4 SERPINB7 LY6G6C CLEC2A TLCD3A SDR9C7 KRTDAP CLDN1 CDHR1 SBSN IFFO2 DSP TGM5 SERPINB5 SACK1B RNF227
LIPK SIK1 ALOXE3 ACER1 NKPD1 SERPINA12 LINC00640 RDH12 KCNK7 PARD6G NECTIN4 ALOX12B CASP14 BICD2 ACVR2A THEM5 PPP1R13L LGALS7 TP63 EXPH5 SDR42E1 EDDM13 ANKRD35 FOXN1 SLC10A6
EFNA3 BNIPL RORA JUP IL20RA KRT77 DLX5 HOPX PSAPL1 TRIM29 IL20RB IRF6 LAMB4 KLK7 KLK5 PLA2G4E SPPL3 GAN DLX3 ATP6V1C2 SACK1C TNFRSF19 LINC02247 LYPD6B LINC01805
AHNAK2 TNS4 KLRF2 RNF39 TMPRSS13 TET3 CERS3 SLC39A2 CAPNS2 SPTLC3 LYPD5 RAPGEFL1 EGFR LONRF1 KLF3 LRP4-AS1 CASZ1 HR KLF5 BLMH KRT14 IL17RE TFAP2C IGFL3 CYP4F22
SPTSSB HOXC13-AS SACK1G GAL3ST4 C3orf52 KPLCE XKRX CWH43 WNT16 UNC93A CENPP CDSN IL37 RDH13 IGFL2 LORICRIN CAMSAP3 TRIM35 CD1A EEF2K CD207 SERPINB8 ELOVL4 GSDMA MLIP-IT1
FLG LRIT2 WNT3 CARD14 IL36RN EPHX3 NIPAL1 ZNF57 ASPRV1 OVCH2 KPRP STK24 FLG2 PGLYRP3 SP6 VAV3 CALML5 ABHD12B PLA2G4E-AS1 GJB5 MIDEAS ACAD9 MLANA PLA2G2F ARHGEF5
IDE PKP3 LINC01254 EPHB3 ADAM15 DCT DEGS2 SYT8 REEP4 IL36R KLF8 CARD18 LCE2B SDC1 CDX4 EFNA4 CCL27 APCDD1 SERPINB12 OVOL1-AS1 TYR KRT23 ZNF440 TRPM1 PGLYRP4
PNPLA1 HNRNPA1P33 WEE1 RALBP1 ACVR1B COL7A1 NR1D1 SLC46A2 UGT3A2 PPP1R14C DAPL1 PTPN13 IL18 GPR87 LINC01550 ZNF273 SDR16C5 IL36B GLTP RARG MYCL SMAD5-AS1 ALDH3B2 METRNL TANC1
DNMBP ARHGEF19 PLEKHN1 TMEM254 C6orf15 STARD5 INAVA OR5P3 CPA4 XG FAM110A TREX2 CYP27C1 WNT4 ATP7A CHP2 OR5P2 NLRP10 LCE5A FGF22 GRHL2 ELL3 LCE1C VANGL2 LCE1A
IRX3 F2RL1 LYPD3 IPPK IL38 WNT7B KLK11 RAB38 SLC35F2 GPRIN2 HELT LCE1B ESRP1 ZBTB7B GGT6 CBLC IRX4 TMEM86A BARD1 CDC42BPG PNLIPRP3 RNH1 EVPL EGR3 DAAM1
ANO9 MYC MFSD2A POU3F1 TRPV3 LAD1 RPS6KB2 PHLDB3 ACBD3-AS1 LINC00681 FBXO28 GPNMB LINC02570 LCE2C CLTB GRHL1 XCR1 PLA2G3 RAB40C LINC02067 VPS36 ELOVL1 NDFIP2 KRT2 LINC02560

Transcription factor: KLF4 (KLF transcription factor 4)
